neural plate development
Danio rerio, FishEnrichr library Phenotype GeneRIF

Set type: genes linked to the term through PubMed papers that mention both

Genes (10):
- gpc4 (glypican 4)
- znfl1 (zinc finger-like gene 1)
- mib1 (MIB E3 ubiquitin protein ligase 1)
- cdx4 (caudal type homeobox 4)
- akt1 (AKT serine/threonine kinase 1)
- wnt5b (wingless-type MMTV integration site family, member 5b)
- tcf7l1a (transcription factor 7 like 1a)
- pou5f3 (POU domain, class 5, transcription factor 3)
- hoxb1b (homeobox B1b)
- epb41l5 (erythrocyte membrane protein band 4.1 like 5)
